GO term: oxidoreductase activity, acting on NAD(P)H
Species: Rattus norvegicus
Database: Gene Ontology annotations
Description: Catalysis of an oxidation-reduction (redox) reaction in which NADH or NADPH acts as a hydrogen or electron donor and reduces a hydrogen or electron acceptor.
Identifier: GO:0016651
Parent terms: is a oxidoreductase activity
Child terms with annotated genes: NADH dehydrogenase activity (25); NADPH dehydrogenase activity (12); oxidoreductase activity, acting on NAD(P)H, heme protein as acceptor (10); oxidoreductase activity, acting on NAD(P)H, quinone or similar compound as acceptor (37); oxidoreductase activity, acting on NAD(P)H, oxygen as acceptor (19); methylselenol reductase activity (1); methylseleninic acid reductase activity (1)
Aspect: molecular function
Evidence codes: IBA biological aspect of ancestor; IEA electronic annotation; ISO sequence orthology; ISS sequence or structural similarity

Genes annotated directly (4):
- Aifm1 (apoptosis inducing factor, mitochondria associated 1): enables, ISS; IEA; ISO
- Aifm3 (AIF family member 3): enables, IBA
- Miox (myo-inositol oxygenase): enables, ISO
- Rnls (renalase, FAD-dependent amine oxidase): enables, IEA; IBA; ISO

Genes annotated directly: enables, IEA (6):
- Ndor1 (NADPH dependent diflavin oxidoreductase 1)
- Ndufs1 (NADH:ubiquinone oxidoreductase core subunit S1)
- Ndufs2 (NADH:ubiquinone oxidoreductase core subunit S2)
- Ndufs3 (NADH:ubiquinone oxidoreductase core subunit S3)
- mt-Nd4l (NADH dehdrogenase 4L, mitochondrial)
- Ndufs8 (NADH:ubiquinone oxidoreductase core subunit S8)

Further genes annotated to more specific terms (60):
- Ndufa10l1 (NADH dehydrogenase (ubiquinone) 1 alpha subcomplex 10-like 1)
- Vat1 (vesicle amine transport 1)
- Aifm2 (AIF family member 2, ferroptosis suppressor)
- Akr1c3 (aldo-keto reductase family 1, member C3)
- Akr1c2 (aldo-keto reductase family 1, member C2)
- Cbr4 (carbonyl reductase 4)
- Enox1 (ecto-NOX disulfide-thiol exchanger 1)
- Cybb (cytochrome b-245 beta chain)
- Dhrs4 (dehydrogenase/reductase 4)
- Ndufs4 (NADH:ubiquinone oxidoreductase subunit S4)
- Ambp (alpha-1-microglobulin/bikunin precursor)
- mt-Nd5 (NADH dehydrogenase 5, mitochondrial)
- Rtn4ip1 (reticulon 4 interacting protein 1)
- Ndufa10 (NADH:ubiquinone oxidoreductase subunit A10)
- Txnrd1 (thioredoxin reductase 1)
- Cyb5r1 (cytochrome b5 reductase 1)
- Mical2 (microtubule associated monooxygenase, calponin and LIM domain containing 2)
- Cyb5r3 (cytochrome b5 reductase 3)
- Nox4 (NADPH oxidase 4)
- Fmo5 (flavin containing dimethylaniline monoxygenase 5)
- Pyroxd1 (pyridine nucleotide-disulphide oxidoreductase domain 1)
- Nox1 (NADPH oxidase 1)
- Nox3 (NADPH oxidase 3)
- mt-Nd3 (NADH dehydrogenase 3, mitochondrial)
- Ndufb7 (NADH:ubiquinone oxidoreductase subunit B7)
- Ndufs7 (NADH:ubiquinone oxidoreductase core subunit S7)
- mt-Nd2 (NADH dehydrogenase 2, mitochondrial)
- Cryz (crystallin zeta)
- Nos3 (nitric oxide synthase 3)
- Cyba (cytochrome b-245 alpha chain)
- Ndufv1 (NADH:ubiquinone oxidoreductase core subunit V1)
- Kmo (kynurenine 3-monooxygenase)
- Mtrr (5-methyltetrahydrofolate-homocysteine methyltransferase reductase)
- Cyb5r2 (cytochrome b5 reductase 2)
- Aldh7a1 (aldehyde dehydrogenase 7 family, member A1)
- Duox2 (dual oxidase 2)
- Ndufa9 (NADH:ubiquinone oxidoreductase subunit A9)
- Dcxr (dicarbonyl and L-xylulose reductase)
- Akr1c1 (aldo-keto reductase family 1, member C1)
- Nqo1 (NAD(P)H quinone dehydrogenase 1)
- mt-Nd6 (NADH dehydrogenase 6, mitochondrial)
- Cyb5r4 (cytochrome b5 reductase 4)
- Ncf1 (neutrophil cytosolic factor 1)
- Adh4 (alcohol dehydrogenase 4 (class II), pi polypeptide)
- Cyb5rl (cytochrome b5 reductase-like)
- Ncf2 (neutrophil cytosolic factor 2)
- Nqo2 (N-ribosyldihydronicotinamide:quinone dehydrogenase 2)
- Cbr3 (carbonyl reductase 3)
- Por (cytochrome p450 oxidoreductase)
- Vat1l (vesicle amine transport 1-like)
- Cbr1l2 (carbonyl reductase 1 like 2)
- mt-Nd4 (NADH dehydrogenase 4, mitochondrial)
- Fmo9 (flavin containing monooxygenase 9)
- Cbr1 (carbonyl reductase 1)
- Cbr1l1 (carbonyl reductase 1 like 1)
- Ndufv2 (NADH:ubiquinone oxidoreductase core subunit V2)
- Mical1 (microtubule associated monooxygenase, calponin and LIM domain containing 1)
- Duox1 (dual oxidase 1)
- Cyp2j4 (cytochrome P450, family 2, subfamily j, polypeptide 4)
- mt-Nd1 (NADH dehydrogenase 1, mitochondrial)
